microparticle
Homo sapiens, Harmonizome dataset GeneRIF Biological Term Annotations

Set type: biological term
Association: gene-biological term associations from literature-supported statements describing functions of genes
Measurement: association by literature curation

Genes (12):
ABCC1, F3, FLNA, FLT1, GP1BA, MAPK14, SELP, SELPLG, SMPD1, TACR1, TLR4, VNN1
